Organism: Homo sapiens
Source: miEAA, miRPathDB GO Biological process mature

microRNAs (1):
hsa-miR-130a-3p

microRNA set: regulation of motor neuron apoptotic process
